Organism: Aspergillus nidulans FGSC A4
Source: Gene Ontology annotations
Aspect: cellular component
Evidence codes: IEA electronic annotation

Genes annotated directly (1):
- skpA (SCF ubiquitin ligase subunit skpA): part of, IEA

GO term: CBF3 complex
A multisubunit protein complex that binds to centromeric DNA and initiates kinetochore assembly. In yeast, this complex consists of four subunits, namely Ctf13p, Skp1p, Cep3p and Cbf2p.
Identifier: GO:0031518
Parent terms: is a nuclear protein-containing complex; part of chromosome, centromeric region
